Kuhnt-Junius degeneration
Mus musculus, Rat Genome Database disease ontology annotations

A form of RETINAL DEGENERATION in which abnormal CHOROIDAL NEOVASCULARIZATION occurs under the RETINA and MACULA LUTEA, causing bleeding and leaking of fluid. This leads to bulging and or lifting of the macula and the distortion or destruction of central vision.

Identifier: DOID:10873
Synonyms: exudative age-related macular degeneration; Exudative Macular Degeneration; exudative senile macular degeneration of retina; Neovascular Age-Related Macular Degeneration; Wet Macular Degeneration; Wet Macular Degenerations
Parent terms: is a degeneration of macula and posterior pole; is a macular degeneration
Child terms with annotated genes: Subretinal Fibrosis (2)
Evidence codes: IAGP association of genotype and phenotype; IMP mutant phenotype; ISO sequence orthology

Genes annotated directly (31):
- Loxl1 (lysyl oxidase-like 1): ISO PMID:21236409
- Gstp1 (glutathione S-transferase, pi 1): ISO PMID:28221473 | susceptibility, ISO PMID:22487578
- Pdgfrb (platelet derived growth factor receptor, beta polypeptide): ISO PMID:22773904
- Htra1 (HtrA serine peptidase 1): susceptibility, ISO PMID:18164066; ISO PMID:22800422
- Fgd6 (FYVE, RhoGEF and PH domain containing 6): ISO from CTD PMID:27089177
- Gstm1 (glutathione S-transferase, mu 1): susceptibility, ISO PMID:28221473
- Vegfa (vascular endothelial growth factor A): treatment, ISO PMID:23149126; ISO PMID:23745581
- Ccl2 (C-C motif chemokine ligand 2): severity, ISO PMID:20937997
- Crp (C-reactive protein, pentraxin-related): ISO PMID:17400294 | treatment, ISO PMID:19692124
- Igfbp2 (insulin-like growth factor binding protein 2): ISO PMID:24106111
- Apoe (apolipoprotein E): ISO PMID:16079201 | susceptibility, ISO PMID:9512153
- Tlr3 (toll-like receptor 3): ISO PMID:23946637
- Flt1 (FMS-like tyrosine kinase 1): ISO PMID:22868384 | susceptibility, ISO PMID:24812550 | treatment, ISO PMID:20609706
- Mthfr (methylenetetrahydrofolate reductase): susceptibility, ISO PMID:22065928
- Anxa5 (annexin A5): ISO PMID:19684010
- Sod2 (superoxide dismutase 2, mitochondrial): susceptibility, ISO PMID:18573360
- Ccr2 (C-C motif chemokine receptor 2): ISO PMID:22789920
- Tlr2 (toll-like receptor 2): ISO PMID:23946637
- Igf1r (insulin-like growth factor I receptor): ISO PMID:12714661
- C3 (complement component 3): ISO PMID:22174912
- Gstt1 (glutathione S-transferase, theta 1): susceptibility, ISO PMID:28221473
- Mapk8 (mitogen-activated protein kinase 8): IMP PMID:23341606
- Cfi (complement component factor i): ISO PMID:23900096
- Il6 (interleukin 6): ISO PMID:22490043
- Pdgfb (platelet derived growth factor subunit B): ISO PMID:24334449
- Pon1 (paraoxonase 1): ISO PMID:19155603 | susceptibility, ISO PMID:20042177
- Eln (elastin): ISO PMID:22065928
- Saxo6 (stabilizer of axonemal microtubules 6): IAGP PMID:18805803
- Nos3 (nitric oxide synthase 3, endothelial cell): susceptibility, ISO PMID:23276910
- Kdr (kinase insert domain protein receptor): susceptibility, ISO PMID:22919317
- Igf1 (insulin-like growth factor 1): ISO PMID:12714661; ISO PMID:24106111

Shown not to apply (1):
- Eln : no association, ISO PMID:18326737

Further genes annotated to more specific terms (1):
Il6ra
